Curated Gene Ontology annotations of one organism
Evidence codes: ISS sequence or structural similarity

host cell cytoplasm (cellular component, GO:0030430)
- Q9YID8 (Genome polyprotein): located in, ISS

host cell cytoplasmic vesicle membrane (cellular component, GO:0044162)
- Q9YID8: located in, ISS

symbiont-mediated activation of host autophagy (biological process, GO:0039520)
- Q9YID8: involved in, ISS

symbiont-mediated suppression of host translation initiation (biological process, GO:0039606)
- Q9YID8: involved in, ISS

ribonucleoside triphosphate phosphatase activity (molecular function, GO:0017111)
- Q9YID8: enables, ISS

Organism: HPeV 5 strain CT86-6760
